# cellular response to UV

Organism: Caenorhabditis elegans
Source: Gene Ontology annotations
Aspect: biological process
Evidence codes: IMP mutant phenotype

Any process that results in a change in state or activity of a cell (in terms of movement, secretion, enzyme production, gene expression, etc.) as a result of an ultraviolet radiation (UV light) stimulus. Ultraviolet radiation is electromagnetic radiation with a wavelength in the range of 10 to 380 nanometers.

Genes annotated directly (1):
- cpr-4 (Cathepsin B-like cysteine proteinase 4): involved in, IMP PMID:28723894

Further genes annotated to more specific terms (3):
R04F11.3 ercc-1 xpa-1

Identifier: GO:0034644
Synonyms: cellular response to ultraviolet light stimulus; cellular response to ultraviolet radiation stimulus; cellular response to UV light stimulus; cellular response to UV radiation stimulus
Parent terms: is a response to UV; is a cellular response to light stimulus
Child terms with annotated genes: UV-damage excision repair (3)
